# PLCH1

Organism: Homo sapiens
Source: miEAA, NPInter mature

microRNAs (7):
hsa-miR-1248 hsa-miR-1293 hsa-miR-1305 hsa-miR-3115 hsa-miR-3202 hsa-miR-363-3p hsa-miR-939-5p
